abnormal meiotic configurations
Mus musculus, Mouse Genome Informatics, Mammalian Phenotype annotations of single-gene genotypes

uncharacteristic chromosome arrangement produced by anomalous chromosome pairing and chiasma formation from prophase to metaphase of meiosis I due to abnormal chromosome structure and necessary to produce functional gametes

Identifier: MP:0009564
Parent terms: is a abnormal meiosis

Genes whose perturbation gives this phenotype (3):
- Meiosin (meiosis initiator): Meiosin<em1Keish>/Meiosin<em1Keish> PMID:32032549
- Exo1 (exonuclease 1): Exo1<tm1Wed>/Exo1<tm1Wed> PMID:12629043
- Hfm1 (helicase for meiosis 1): Hfm1<Gt(OST347241)Lex>/Hfm1<Gt(OST347241)Lex> PMID:23555294
